Gene list: Early-onset lamellar cataract ORPHA:441452
Species: Homo sapiens
Database: Enrichr library Orphanet Augmented 2021
Set type: genes associated with a disease
Resource: http://www.orphadata.org/

Genes (108):
ABCD1P5, AC005255, ATP5MC1P3, AZGP1P2, BFSP2, BSPH1, BSX, C7orf33, CABP2, CLRN2, CRYAA, CRYAB, CRYBA1, CRYBA4, CRYBB1, CRYGA, CRYGB, CRYGC, CRYGD, CRYGEP, CRYGFP, CRYGS, DEFB119, DPPA3P1, DPPA5,
DUX4L21, EPO, ERAS, FIMP1, FOXRED1, GALP, GJA10, GJA8, GJE1, GML, GNAT1, GRXCR1, GSC2, HSF4, IFNA2, IFNA5, IFNA6, IFNA7, KHDC3L, LACTBL1, LCN1P1, LRIT1, MIP, MOS, MT1CP,
NPS, NPVF, NYX, OC90, OPN1MW2, OR10A7, OR10C1, OR10H3, OR10H4, OR10J3, OR13C4, OR13C9, OR14J1, OR1D3P, OR1S2, OR2A15P, OR2F1, OR2G2, OR2J1, OR2J2, OR2J4P, OR2M7, OR2T12, OR2T7, OR2U2P,
OR2V2, OR3A4P, OR4D2, OR51L1, OR5AH1P, OR5K4, OR6B3, OR6C3, OR6S1, OR7C2, OR7D4, OR7E89P, OR7G3, OR9Q2, POM121L13P, PRAMEF27, PRAMEF33, PRKACG, RAX, RRM2P2, SLC22A7, TAAR6, TAAR8, TAAR9, TBC1D3P3,
THPO, TPRX2, TRAF6P1, TRIM51DP, TRMT112P4, UBTFL2, VSX2, ZNF646P1
